Gene set: negative regulation of cyclase activity
Species: Homo sapiens
Database: Harmonizome dataset GO Biological Process Annotations 2023
Description: Any process that stops or reduces the activity of a cyclase. (Gene Ontology, GO_0031280)
Link: http://amigo.geneontology.org/amigo/term/GO_0031280
Set type: biological process
Association: gene-biological process associations from curated gene annotations
Measurement: association by literature curation

Genes (12):
CCR2 EDNRB RD3 GNAI2 GRM3 PALM AKAP5 GABBR2 GRM2 GNAI3 ADGRV1 LTB4R2
